Transcription factor: FOXO3 (forkhead box O3)
Species: Homo sapiens
Database: ChEA3 tissue library, hematopoietic
Content: genes co-expressed with the factor in samples of this tissue

Co-expressed genes (299):
TRIM58, STRADB, EPB42, PLEK2, SLC25A37, TRAK2, ALAS2, MXI1, SNCA, TENT5C, FECH, JAZF1, CPEB4, MIMS2, BNIP3L, TMOD1, TNS1, TSPAN5, SELENBP1, GYPA, HEMGN, DCAF12, GYPC, BPGM, YPEL4,
TRIM10, SLC2A1, GMPR, TCP11L2, UBE2H, HBD, PHOSPHO1, FHDC1, EPB41, DMTN, SLC4A1, ATOSB, IFIT1B, XPO7, EIF2AK1, TRBV5-6, HECTD4, RHCE, RAP1GAP, RNF10, RIOK3, DGKQ, ALG1L11P, AHSP, NUDT4,
SOX6, GLRX5, GYPB, MKRN1, MICAL2, BECN1, ADIPOR1, TMCC2, DNAAF9, NCEH1, SLC14A1, CPOX, BCL2L1, BTNL10P, ABCG2, SEC62, FAXDC2, TLCD4, UBB, PAQR9, AC009238.6, NATD1, FBXO30, LPIN2, ABCB10,
EMC3, SLC25A39, SLC6A9, VCF1, RPS17P13, KAT2B, GDE1, KRT1, ANK1, KLHDC8A, DIRC3, HMBS, FBXO7, ARHGEF12, ERFE, RHD, TRBJ1-1, SPTA1, PSMC1P11, STOM, GPR146, RP11-65B23.5, TMEM63B, ERMAP, KLF1,
SPTB, DUSP2, SRXN1, SLFN14, ABCB6, OSBP2, SIAH2, TSPO2, WNK1, PITHD1, OR52A5, SOFU1, OPTN, NUDT4B, NUDT4P2, CYP4F12, RHAG, MBNL3, ARL4A, FOXO4, HBB, PRDX2, ACSL6, SLC36A1, GCLC,
TBC1D22B, SLC22A23, ARHGEF37, RP11-606P2.1, KEL, USP12, RANBP10, ABCC13, TANGO2, UBXN6, CLCN3, CCL4, XK, MARCHF8, RP11-144O23.22, RNF11, NFIX, MOSPD1, BLVRB, MYL4, SMIM5, HBA2, RP13-228J13.6, CR1L, RAB3IL1,
TNF, TMBIM1, TRBV20OR9-2, PPM1A, RFESD, BBOF1, HEPACAM2, KLF3, TBCEL, RP11-730A19.9, RAB6B, SMKR1, OR2W3, HBA1, HBM, ISCU, ARG2, UBAP1, C9orf78, SLC6A8, DPM2, MAP2K3, ALAD, PIGQ, DCAF11,
RUNDC3A, TERF2IP, CD46P1, TOP1, PPP2R5B, FAM117A, CTD-2021A8.3, FBP2P1, EPOR, PAGE2B, RP11-520B13.8, ACHE, ISL2, RP11-468E2.6, CTC-756D1.1, CASKIN2, R3HDM4, MINPP1, KIF26A, FZD5, TAL1, RAD23A, OR6K4P, PSMF1, RPL22P5,
TNFSF14, SLC30A1, ATP5F1AP3, AC073850.6, PCGF5, FGFR1OP2, PINK1, CLK3, XCL2, CA2, TREML3P, LBH, MOB1B, TCEAL1, ACSL4, BSG, RBM38, CDC27, NPL, MFSD2B, PDZK1IP1, STK11, SHISA7, AQP1, SMOX,
ANKRD9, GABARAPL2, RPIA, BBC3, RSAD2, ATP1B2, RNF123, GZMH, ANKRD61, RP11-38J22.2, OR6K5P, ART4, MT1L, CA1, SMCO3, CNPPD1, UBE2O, BMP2K, GUCD1, GUK1, SYCP2L, HAGH, ZDHHC11B, RIPOR3, ARHGAP42,
RP11-618P13.1, MFHAS1, MPP1, RNF182, WDR26, PNP, LRP10, ABHD5, GSPT1, CCDC71L, EIF1AY, CCNF, KMT5A, TCEA1, SLC48A1, SPECC1, FKBP8, RP11-372E1.7, DNAJC6, NT5C3A, PIM1, RFPL2, SNX18P7, CDC34, OR10Z1,
CFAP77, GCLM, WWC3, SDC4P, TMEM86B, CMAS, ACKR1, FOXD4L1, MRGPRE, FKBP1B, GDF15, CLIC2, GDPD5, HES6, ITLN1, CHST2, CA3, SLC1A5, YBX3, TFRC, KDM7A, DCUN1D1, SGMS1, PI4K2A
